microRNA set: HYPM
Species: Homo sapiens
Database: miEAA, miRTarBase mature

microRNAs (1):
hsa-miR-335-5p
